# CD16/CD14 Proinflammatory Monocyte Activation

Organism: Homo sapiens
Source: Enrichr library Elsevier Pathway Collection
Set type: genes taking part in a curated pathway
Resource: http://www.transgene.ru/disease-pathways/

Genes (67):
- CBL (Cbl proto-oncogene)
- CD14 (CD14 molecule)
- CD4 (CD4 molecule)
- CSF1 (colony stimulating factor 1)
- CSF1R (colony stimulating factor 1 receptor)
- CSF2 (colony stimulating factor 2)
- CSF2RA (colony stimulating factor 2 receptor subunit alpha)
- CX3CL1 (C-X3-C motif chemokine ligand 1)
- CX3CR1 (C-X3-C motif chemokine receptor 1)
- CXCL12 (C-X-C motif chemokine ligand 12)
- CXCL13 (C-X-C motif chemokine ligand 13)
- CXCR4 (C-X-C motif chemokine receptor 4)
- CXCR5 (C-X-C motif chemokine receptor 5)
- FCGR2A (Fc gamma receptor IIa)
- FCGR3A (Fc gamma receptor IIIa)
- FCGR3B (Fc gamma receptor IIIb)
- FOS (Fos proto-oncogene, AP-1 transcription factor subunit)
- GNAI1 (G protein subunit alpha i1)
- GRB2 (growth factor receptor bound protein 2)
- IKBKG (inhibitor of nuclear factor kappa B kinase regulatory subunit gamma)
- IL10 (interleukin 10)
- IL12B (interleukin 12B)
- IRAK1 (interleukin 1 receptor associated kinase 1)
- IRAK4 (interleukin 1 receptor associated kinase 4)
- IRF5 (interferon regulatory factor 5)
- ITGAX (integrin subunit alpha X)
- ITPR1 (inositol 1,4,5-trisphosphate receptor type 1)
- JAK1 (Janus kinase 1)
- JAK2 (Janus kinase 2)
- JAK3 (Janus kinase 3)
- JUN (Jun proto-oncogene, AP-1 transcription factor subunit)
- LAT (linker for activation of T cells)
- LYN (LYN proto-oncogene, Src family tyrosine kinase)
- MAP2K1 (mitogen-activated protein kinase kinase 1)
- MAP2K2 (mitogen-activated protein kinase kinase 2)
- MAP3K1 (mitogen-activated protein kinase kinase kinase 1)
- MAP3K7 (mitogen-activated protein kinase kinase kinase 7)
- MAPK1 (mitogen-activated protein kinase 1)
- MAPK3 (mitogen-activated protein kinase 3)
- MYD88 (MYD88 innate immune signal transduction adaptor)
- NFKBIA (NFKB inhibitor alpha)
- PAK1 (p21 (RAC1) activated kinase 1)
- PDPK1 (3-phosphoinositide dependent protein kinase 1)
- PECAM1 (platelet and endothelial cell adhesion molecule 1)
- PLCG1 (phospholipase C gamma 1)
- RAC1 (Rac family small GTPase 1)
- RAF1 (Raf-1 proto-oncogene, serine/threonine kinase)
- RASGRF1 (Ras protein specific guanine nucleotide releasing factor 1)
- SELE (selectin E)
- SHC1 (SHC adaptor protein 1)
- SOS1 (SOS Ras/Rac guanine nucleotide exchange factor 1)
- SPN (sialophorin)
- SRC (SRC proto-oncogene, non-receptor tyrosine kinase)
- STAT1 (signal transducer and activator of transcription 1)
- STAT3 (signal transducer and activator of transcription 3)
- SYK (spleen associated tyrosine kinase)
- TGFB1 (transforming growth factor beta 1)
- TICAM1 (TIR domain containing adaptor molecule 1)
- TICAM2 (TIR domain containing adaptor molecule 2)
- TIRAP (TIR domain containing adaptor protein)
- TLR4 (toll like receptor 4)
- TNF (tumor necrosis factor)
- TRAF3 (TNF receptor associated factor 3)
- TRAF6 (TNF receptor associated factor 6)
- VAV2 (vav guanine nucleotide exchange factor 2)
- VCAM1 (vascular cell adhesion molecule 1)
- ZAP70 (zeta chain of T cell receptor associated protein kinase 70)
